17327601-Table3
Homo sapiens, Harmonizome dataset GeneSigDB Published Gene Signatures

Study: PMID:17327601
Link: http://genesigdb.org/genesigdb/signaturedetail.jsp?signatureId=17327601-Table3
Set type: PubMedID
Association: gene-PubMedID associations by PubMedID of publication reporting gene signature
Measurement: association by data aggregation

Genes (13):
- PSG9 (pregnancy specific beta-1-glycoprotein 9)
- EML2 (EMAP like 2)
- ZRSR2 (zinc finger CCCH-type, RNA binding motif and serine/arginine rich 2)
- ZNF32 (zinc finger protein 32)
- DRD5 (dopamine receptor D5)
- ANGPTL2 (angiopoietin like 2)
- BOLL (boule RNA binding protein)
- LGALS8 (galectin 8)
- SERPINE2 (serpin family E member 2)
- F8 (coagulation factor VIII)
- ATP5PO (ATP synthase peripheral stalk subunit OSCP)
- GOLGA8A (golgin A8 family member A)
- ZNF582 (zinc finger protein 582)
